Set: HNF4A-19761587-HUMAN INTESTINAL CELL LINE CACO-2-human
Species: Homo sapiens
Database: Harmonizome dataset ChEA Transcription Factor Binding Site Profiles
Study: PMID:19761587
Set type: transcription factor binding site profile
Association: gene-transcription factor binding site profile associations from low-throughput or high-throughput transcription factor functional studies
Measurement: association by data aggregation

Genes (1010):
TOMM70, PPOX, KDM1A, RAD51AP1, NKAIN4, EPHX4, SCARB2, SERPINA10, ORC3, CYP27A1, SZT2, CTNS, ESRRA, RMND1, ATP5MC1, SLC26A3, NPTXR, AP5M1, UBE2K, PTPRM, SGK1, SPRED1, LAMP2, EWSR1, ARPC5,
SLC25A28, DPP3, MIDEAS, ADGRG6, MTCL2, ABLIM1, ETNPPL, SLC7A5, ZNF418, HNF1A, PPTC7, TMPRSS4, OGA, HSPD1, ISOC2, PSMB1, CHMP5, SELENOP, AIF1, MRPL2, BEST1, DAPK1, LNPK, DLAT, COA4,
RNF32-DT, UBE4A, SELENOF, ZNF408, UMPS, ZNF529, KNL1, DRC8, GOLM2, PPP1R15B, H2AX, SMIM11, PSMB3, MUC1, LSM1, NR2F1, DDX54, LRRC1, IMP4, ITGB8, SIAH2, PLA2G12B, RBM12, GOLT1A, JRKL,
BTNL8, ATF6, NEK2, ATXN1, SERPINC1, SLC17A5, TRAPPC4, KIF3B, FAM234A, ATP5MC3, HIGD1A, SFTPD, GDE1, TOGARAM1, CBLL1, SNRNP35, KGD4, EEF1B2, FAM167B, MLYCD, COPS4, LEMD3, FAM3A, ID1, LARP4,
TTI1, FIRRM, DDIT3, EPS8L3, SMAD6, LRRC49, INPP4A, GTF3C2, PITX1, SGTB, GPANK1, C4BPB, ENC1, ZNF689, CIDEC, PON2, CNPPD1, RAB5B, RASSF9, FZD5, DHCR24, IFT20, HNF1B, GUCY1B2, SUGT1,
LTN1, SNRPF, OSBPL11, TEAD4, ACY3, RNF149, LPIN2, NSL1, CLN6, TK2, GULP1, NDUFS6, AP2B1, ZNF562, ATF4, SDC4, GSTM4, ALDH5A1, LINC00574, CYP2A13, CLIC1, PTCD2, MRPS16, ITGB3BP, PDE11A,
EED, PPIC, AIFM1, EMP1, DCPH1, ZNF696, NUCKS1, CEP85, APOB, OSER1, HMG20A, DLX4, HPD, TCIM, PNPO, NR1H3, SDC1, USP37, RAB33B, DAD1, MANSC1, AFF1, G6PD, GOLGA1, YAE1,
MPP1, AIFM2, PSMB7, SETMAR, CYP2A6, GMPPA, NGRN, SEM1, ORC2, SOCS5, LSM7, SNX25, LGALS2, NOP16, PIM1, C18ORF21, RPL18, NDUFS5, ERLIN2, MRPL11, SMARCD2, SELENOT, TBC1D16, CLIC5, PEX5L,
ASXL1, ZNF3, BOLA3, ABCG2, MMP3, NCOA2, PEX5, EAPP, VANGL1, ERBB2, FGD3, HSD17B11, HDHD5, RBM18, TREH, SP8, CAPN13, EPHA4, VAMP8, SERPINB1, ARHGAP18, SFXN2, AMOTL2, MRPL30, CDA,
KAT6A, EPCAM, INF2, ACP6, CYP27B1, AGXT2, PSME3IP1, PPP1R11, SLC39A5, NUDT6, PGAP1, PPP1R3D, BRD4, LRP1, PEX3, TPT1, HNMT, FRA10AC1, PAK1, RAB5IF, XYLT2, OSGEP, NDUFA6, RPS3A, CLDN15,
ALKBH7, RTF2, FCHO2, GOLGA3, DLST, WDR12, MANF, ZBTB2, RBBP5, FKBP8, MRPL10, LNX2, UBE2R2, CDKN1B, RHBDD3, UBE2D3, EPS8, ADH6, DUSP1, HADHA, RPL31, VPS41, INO80B, GCHFR, PITHD1,
SCNN1A, HACL1, PNLIPRP2, MFAP1, HOMEZ, NGEF, SMARCC2, STAT6, NDUFC2, LOC389199, TGS1, RPL34, HAAO, RPP25L, ACSS2, EFNA1, PAN2, MRPS10, STK31, PRF1, GRHL2, NEDD9, MSL2, ZNF443, DARS1,
VPS28, GLI1, HNRNPD, SCD, LY86, AP1AR, ZNF223, GALNT4, NTN4, MARCHF6, HYCC1, COMMD4, TIMM44, GNG3, TYSND1, F2, GBA1, B3GALNT2, COL13A1, EXOSC10, CRYBG1, AMACR, ACADSB, ARPC3, POP5,
FYRD1, BCL9L, GGCX, GPATCH8, HM13, CDKN1A, PCDH1, TCF7L2, PSMD10, H2AC18, NUFIP1, PSMD9, ZDHHC5, BRD2, SPRY4, ECT2, SSBP1, TOP3A, APOA2, DNAJC30, RNF152, DISP2, SUCLA2, GPN1, THRA,
ZNF587, TOMM7, RIPK4, CREB3L3, ANTXR2, LDHA, TIMM22, PWP1, HSPG2, NOSTRIN, BORCS7, COX7A2L, SLC7A5P1, NDRG1, PSG2, TBP, SHBG, H4C8, RPS7, SARDH, LTB4R2, SLC17A7, GOLPH3, ACOX1, RP1L1,
CACNG4, GOSR2, PRKAR1A, CCDC90B, SCML2, EHHADH, PRRC2C, DLX2, AMOTL1, FERRY3, AFG2A, INHBE, CTH, AIMP2, ATP5MG, MLF2, MRPL19, SMARCAD1, PCDH7, KLHL6, GFM1, CPVL, SNRPB, PNPLA4, SNRPD3,
INHBA, SAT2, RBM4, SH3BGRL2, C5orf15, CFB, HSPA5, PDK3, SLC16A4, ITGB1BP1, NEDD8, ARHGAP24, LRRC46, PNLIPRP1, LTV1, SEMA3C, PDK1, BRIP1, SERPINF2, TOP1MT, LMO3, MYO1A, MID1IP1, IFT172, DHRS3,
DUSP6, TRIM2, SLC38A5, ALDH3B1, EIF3L, TRIM40, TRAPPC1, TOMM20L, PRDM10, SASS6, CAMLG, FKBP10, PANK1, TSPAN1, PSEN1, CACNA1G, NONO, EDEM1, PRSS36, KMT2E, MALL, DUSP3, TIMMDC1, FKBPL, TCIRG1,
CITED2, SERP1, ITFG2, TP53INP2, ENKUR, BAG2, KIAA0753, DOK4, ZFAND3, PLCXD2, ARMC1, LMNB1, SLC9A6, VTN, UTP6, TMEM53, ESYT3, SCGN, LAMC1, SNRPB2, MAPK1, UBE3B, RNF11, ZNF600, MRPL15,
MTO1, PHLDB1, WDR83, KDM4A, ATG13, LAMB2, IGHMBP2, SATL1, MSH5, METTL18, SNF8, LAD1, PERP, BRAP, CCNT2, GMNN, MRPL33, RABGGTB, L3HYPDH, CLDN19, FYCO1, UCHL3, RDH13, AIMP1, ZNF184,
VTI1A, CLDN2, CCDC88A, FUT5, ACAD10, WDFY3, KRR1, EEF1A1, MARCHF7, CHUK, MTMR8, PNCK, MRPL16, RPS26, PARL, EDN1, KLHL28, HIPK1, RNF121, ZBTB40, CD86, PRPF38B, FCMR, SUPT7L, DNAJB5,
CELA3B, USP36, DNAI7, PIM3, SLC41A1, TPGS2, RBBP7, TIMM17A, ZDHHC6, C1D, NAT8, NT5DC1, STARD7, ETFA, GPR17, SENP2, TMED2, AHSG, SF3A2, CD99, LSM2, ROCK2, BLNK, ADAM9, SUSD4,
STKLD1, HERC2, SOAT2, LETMD1, NR0B2, CSNK2B, RREB1, RARS2, LGI4, LAPTM4A, TLR2, NUP107, WBP4, PMPCB, NME1, BMF, TMEM97, SLC38A1, MDH2, POLR1H, MMP20, GIT1, KSR2, G0S2, TYW1,
AP2A1, NFKBIA, MTRF1, LINC00526, CLN3, MTF2, TTF2, MLH1, RABL3, SLC28A1, GLUD1, ASB9, KNTC1, TCERG1, PARD3B, BLOC1S2, RDH5, PPIL2, BAZ1B, XKRX, ITPR3, CLK1, DMXL1, LINC00479, UBC,
GALT, GPRC5C, PRR3, ISCA1, APRG1, PCYT1B, ZKSCAN4, PAQR4, ATG5, UNC5CL, P3H4, SRF, UBE2V2, ITPA, INVS, RAP2B, COQ3, WDR53, SLC36A1, CXCL2, PFAS, GAL3ST1, VPS54, SLC9A8, PDSS1,
SLC67A1-AS, MSRA, DENND1B, SOAT1, CLTC, MRPL1, TMEM38B, CGN, TIA1, ALKBH3, MPI, CFAP68, LAMC2, RAB2B, SLC20A2, GMDS, ZNF480, PFDN2, GPD1, EMG1, GORAB, PHACTR4, PNRC2, HTRA2, SDF2,
BLOC1S1, NDUFS1, TIGD4, FLJ33534, WASF2, MAP7, DSCR8, KMT5A, APOM, MX2, DARS2, NDUFAF5, ACP2, FHIT, SFSWAP, AGMAT, CERS5, LAMTOR5, ZNF561, PITPNB, ESCO1, CDCA2, ARHGAP1, HADHB, SLC22A23,
SNRPA1, VIPAS39, CNN3, ZNF79, MIIP, NFATC2IP, MLN, N4BP1, POLG, SUV39H1, WHR1, BANF2, CCDC186, PHKA2, IER3, EPHX2, PPIG, WDR26, CYP8B1, LRP2, TSKU, DIAPH2, NAA80, MGC20647, CHD1L,
NR2C1, PKIG, TDP2, ZNF224, H6PD, AKT1, MOGAT3, ZNF225, CPSF2, GUCY2D, THAP5, NIT2, ALPI, ASB1, XBP1, SEH1L, SLC31A1, WDR44, PPP5C, FUT2, TARS1, NIPAL1, RBM39, CLDN4, NUDCD1,
GUCA2A, CRYGC, KLHL23, ZNF615, DPH5, ESF1, DCAF11, SLC16A1, MPLKIP, LRP5, PSMC4, TBL1X, AARS1, CHORDC1, PFKFB1, PSG1, DDX18, CCNB1, PLEKHG2, ARL5A, NES, BLCAP, KMT2A, SLC23A1, VPS11,
NBR1, ESYT2, MRPS31, TEF, SERPINH1, TRIM23, MRPS30, PIK3R3, HNRNPR, GIPC2, MAP4K3, MYO7A, IKZF5, KPNA2, CA5A, HMGCS1, CFLAR, GTF2IRD1, LGR5, SLC25A20, MAP3K11, C14orf119, STEAP2, EIF2AK3, GMPR2,
AJUBA, ZCWPW1, NOX1, SOX5, MRPS33, PDE6D, CSTF1, SPATA2, UACA, CORO2A, RBX1, SMYD5, PCBP2, FBXO17, JPH2, SLF2, SRSF4, HNRNPH1, ZNF143, ACHE, FOXQ1, SSTR1, THNSL1, TSG101, EMC2,
PCK1, MTIF2, SETDB1, APOA4, ABCC6, PPFIA3, PCF11, CD74, ATXN2, CDX2, FN1, CPNE8, THAP7, ANKRD13A, TOX4, TBC1D19, SULT1B1, ATAT1, APOC3, DNAJC19, PPP2R1B, MRPL21, ZNF592, SRSF1, SLC4A1AP,
LATS1, MUC13, REXO4, RAD54L, APOA1, TCEAL1, CNOT9, SLC22A4, SH3RF2, STX6, KLF11, SNRNP48, SDHAF3, ADTRP, GALNT10, GSDME, PHAF1, ATF5, NCLN, ADD3, OGT, USP46, CUTA, ARNT, ZNF431,
TIMM9, CDK5RAP3, NFATC3, ZSWIM3, STK24, NDUFB3, PRRG2, ZNF607, TPRKB, UPB1, IFT27, ERBIN, GUCA2B, POLR2B, RAB11FIP1, FLJ16124, RNF5, VPS33A, ARL1, ETS1, ZC3H15, ABAT, PTPRG, ASF1B, MAP3K6,
PCCA, ABCA2, ZNF148, FOXP4, BMS1, IFT46, COG5, INTS9, ATAD2, SYT7, CHST13, PQBP1, ZNF230, CSNK1A1, UNC5B, CHKA, EIF3D, GADD45B, TP53TG1, PHLDA2, NAT8B, LIPT1, RGL1, CASS4, CHST3,
NKPD1, PINK1, H3C7, ARF6, HSPE1, OR7D2, PDLIM5, SRSF8, SMYD2, NAPEPLD, ANPEP, KLHL11, NOTCH2, GNG4, UVRAG, ATP23, C9orf72, ALAS1, SLC7A9, NAP1L2, STX18, GRB7, MYO1E, ZNF343, IFNGR1,
COQ8B, AKAP9, SPINK1, ME1, MPZL2, RNF34, AMIGO2, RNF6, SENP3, PHB1, CAP1, DDB2, AMPD3, ST3GAL6, GANAB, TNFRSF11B, CNOT1, TBX4, MTMR4, IL13RA1, HADH, CHRAC1, SPRY2, HMCN1, SELENOI,
MISP, TADA1, GDAP2, TECTA, IGBP1, GID8, CIPC, BBC3, FAHD2A, ZFP36L2, F10, APOL6, NOP10, CHST14, RPS9, GFM2, GOLGA4, NDOR1, FAM217B, ACOT13, HBP1, UPF3B, CYP2S1, LENG9, CFAP61,
STX16, PTPA, EIF6, EIF5A2, TNFRSF1A, HPGD, CDK5RAP1, RPL27, GGCT, GRK4, PTEN, ELMOD3, ARHGAP33, PHF8, GSS, POLR2H, SNRPE, PLSCR1, MDH1B, H2AC25, GSTK1, HEXIM2, SLC26A1, AP1S2, ARL6IP6,
USP3, NQO2, CFAP20, HOXA13, CYCS, ZMYM1, AURKA, MARK2, LIF, PDZK1
